# LY-338522

Organism: Homo sapiens
Source: Probes & Drugs

Targets (8):
- PRKCA (protein kinase C alpha): biochemical pActivity 6.62
- PRKCG (protein kinase C gamma): biochemical pActivity 6.57
- PRKCB (protein kinase C beta): biochemical pActivity 8.3
- PRKCD (protein kinase C delta): biochemical pActivity 6.8
- PRKCE (protein kinase C epsilon): biochemical pActivity 5.96
- PRKCQ (protein kinase C theta): biochemical pActivity 6.8
- PRKCH (protein kinase C eta): biochemical pActivity 6.8
- PRKCZ (protein kinase C zeta): biochemical pActivity 4.66
